Decreased Heart Weight MP:0002834
Mus musculus, Enrichr library MGI Mammalian Phenotype Level 4 2024

Set type: genes associated with a phenotype
Resource: http://www.informatics.jax.org/

Genes (107):
Rhobtb3 Slc9a1 Klf5 Zfp521 Acsl4 Tle4 Ghr Ppia Dapl1 Il2ra Grin2d Gabrg2 Fundc1 Igfbp2 Bbs5 Topors Nono Sparc Spp1 Ppp1r12b Esr1 Zscan10 Rnf14 Dyrk1a Rab39b
Lep Tsc22d1 Chst14 Fndc3a Ttn Opa1 Bbx Arid1b Usp12 Plagl1 Naa10 Dpp8 Trh Vegfb Atp8b1 Rcan1 Cisd2 Gipc1 Tmem248 Krt26 Ppargc1a Gnas Nucb1 Ghrhr Agtr2
Mapk6 Trim10 Ube3c Tenm4 Mc3r Kctd1 Duox2 Tkt Prl3d1 Zfp593 Mbtd1 Camk1d Lmna Coq2 Fam120b Ccdc93 Cyp17a1 Tlr2 Clcnka Sgcg Exoc3l2 Ythdc2 Cfap20dc Il6 Kiss1r
Adgrg7 Letm1 Nup153 Nos1 Nrg1 Eif2b5 Dytn Dedd Fgf16 Pdcd6ip Lepr Tnnc1 Clcn1 Por Rab28 Agtr1a Mir145a Duoxa2 Ace Acta2 Xirp2 Elovl5 Tsnax Rreb1 Ly6g6d
Ghrh Bmal1 Agt Slc6a6 Ddr2 Vps25 Htr2b
